conversion of seryl-tRNAsec to selenocys-tRNAsec
Drosophila melanogaster, Gene Ontology annotations

The modification process that results in the conversion of serine, carried by a specialized tRNA(ser) (which can read a UGA anticodon), to selenocysteine.

Identifier: GO:0001717
Parent terms: is a charged-tRNA amino acid modification
Aspect: biological process
Evidence codes: IEA electronic annotation

Genes annotated directly (1):
- SecS (Sec synthetase): involved in, IEA
